Regulator: Egr1 (early growth response 1)
Species: Mus musculus
Database: RegNetwork

Targets (788):
Ly75, Pabir2, Igf2, Epop, 2900092D14Rik, Kdm5b, Atp6v1c1, Adrm1, Calml3, Pdlim7, Fbxo33, Chka, Caly, G3bp1, Bhlhe40, mmu-miR-363-5p, Ube2d3, Nab2, Tigd2, N4bp2l1, Paqr4, Fas, Vegfb, mmu-miR-345-5p, Myo9a,
Sf3b4, Ocrl, Polg, Satb2, Spns1, Lhb, Nrcam, Cadm1, Nanos1, Celf4, Ppp3ca, Hmga1b, Taf5, Sf1, Cdk9, Pi4k2a, Cdh10, Mapk8, Klhl10, Dzip1, Pbx2, Gm4925, Clec16a, Slc25a23, Cbarp,
1810062O18Rik, mmu-miR-130b-3p, Pofut1, Tnfrsf12a, Rsbn1, Mettl9, Pld2, mmu-miR-3100-3p, Mmp14, Myc, Fst, Lasp1, Kcnq5, Nrk, Zfp653, Lrp10, Gjb3, Gpr45, Yipf5, Faf1, Hprt1, Tdrkh, Hnrnpul2, Cnot2, Foxp3,
Des, Gpr84, Mira, Dbndd2, Agap3, Ppip5k1, Cd40lg, Gatad1, Ppm1b, Ptma, B4galt2, Nfe2, E130304I02Rik, Mir6349, Xpr1, Pax2, Sv2a, Egr1, mmu-miR-301a-5p, Rbm28, Mapk12, Btf3l4, Osbpl2, Dmtf1, Msl2,
Cttnbp2, Slc9a8, Rpl10, Gabrb3, Prkaca, Met, Lef1, Ppox, Bmpr2, Cirbp, Plec, Shisa2, Mir2861, Cacna1e, Porcn, Rbm38, Cacna1g, Spint1, Fasl, Hspa8, Otud7a, Rnaseh2a, Cpeb1, mmu-miR-124-5p, Insig2,
Eef2k, Smarcd2, Efemp2, Htra3, Zc3h7a, Washc4, Sel1l3, Prr14l, Arpc4, Ppara, Nsf, Hsf1, Ttc9b, Thoc6, Zmym2, Pou3f1, Dynll1, Zyx, Ago1, Fam72a, Cog3, Srgap1, Tent4a, Gm16576, Ccdc102a,
Vamp7, 9530052E02Rik, Bptf, Akt1, Cstf3, Nelfa, Pcif1, Icam5, Traf3, Mir1895, Sos2, Gga3, Lzts2, Parp10, Fra10ac1, Ahcyl1, Ate1, Dysf, Scoc, Ybx2, Cdk17, Trim62, Arid4b, Rasgef1a, Znhit1,
Dnmt3b, Lmo3, Evx1, Myog, Tlcd1, mmu-miR-19b-2-5p, Mir1931, Rbm27, Wnt1, Shisa6, Tuba8, Dtnb, Sdk1, Sirt1, Nfkb2, Hivep2, Gm10421, Fam174c, Col1a2, Tcta, Rel, Zfp516, 9530082P21Rik, Dlk1, Stk39,
Fgfr3, Atg4b, Pde4a, Ppt2, AW554918, Ctdsp1, Rspry1, Gpr155, mmu-miR-106a-3p, Hcfc1, Cbx3, Sin3a, 2310011J03Rik, Smad7, Gpr27, Nkx2-2os, Neurod2, Spmip1, Clec11a, Ehmt1, Rnf207, mmu-miR-208a-3p, Tbc1d10a, Pabpc1, Foxi3,
Sntg1, Actg1, Nfkbid, 1500009L16Rik, Ifngr2, Umad1, Hspa1b, Xpo6, Csnk2b, mmu-miR-345-3p, Kif1c, Nlk, mmu-miR-107-3p, Slc37a3, Daam2, Sp1, Slc9a9, Skil, Kcnmb4, Arx, Foxh1, Tubb6, mmu-miR-363-3p, Mir6240, Ccdc124,
AI661453, mmu-miR-124-3p, Mblac2, Pja1, Ppp2r2c, Cnnm4, Mcmbp, Chmp2a, Atp5f1d, Itpka, Mical1, 9130019P16Rik, Stag3, Grk6, Mir483, mmu-miR-107-5p, Gpank1, 2610027K06Rik, Sema5a, Stag2, Pnck, Hoxa11os, Drd4, Frmd6, Fev,
Dlx4, Usp25, Ulk2, Meis1, Doc2b, Trio, Ganc, Scn5a, Kcns2, Gnb2, Spsb4, Ephb3, Eml2, Puf60, Thbs1, Plpp6, mmu-miR-18b-3p, Sfta3, Zfp646, Tmsb10, BC057079, Osgep, Zmiz2, Hoxd10, Hmga1,
Det1, BC065397, mmu-miR-92a-3p, Dstyk, Nol3, Spa17, Pum2, Fezf1, Foxl2os, mmu-miR-301b-3p, Mtln, Otud4, Lrfn2, Grm8, Ehbp1, Smarcd3, Pdgfb, Klf6, Wnt5a, Fkbp2, Rasa3, Flt3, Tmem117, Reep6, Aco2,
Mir124a-3, Adcy5, Dctn3, Cyp46a1, Tubb4b, Cidea, Zfp110, Ythdf3, Nr2e1, Mir92-2, mmu-miR-20b-5p, Wnt2b, Uprt, Gbe1, Pcbp1, Camsap2, Mir451b, Rab26, Blvrb, Dcaf10, Snx27, Grem2, Macroh2a1, Gm14204, mmu-miR-6537-5p,
Fadd, Fzd9, Myrip, Arf3, Mtus2, Ppp2r5a, Rcan1, Acsl5, Asxl2, Atp5mc3, Sh2b3, Mir19b-2, Plekha1, Morc2a, Pradc1, Smarca5, Cep70, Serbp1, Wdr91, Zswim6, Tmem158, Col4a2, Gadd45b, Slc37a4, Ccdc71,
Mrpl14, Pitpnm3, Mecom, Lypla2, Asb13, Ndufaf3, Zfhx2os, Prpf3, Yy1, Pank1, Slc9a3, Smyd5, Kif2a, Nrxn2, Mea1, Axl, Stard10, Atp5pf, Prkag1, Sntg2, Atmin, Prdx5, Fbxo47, Nptx1, Strn,
D930032P07Rik, Lin7b, Scn8a, Gprc5c, Immp2l, Socs7, Adamts7, Zfp281, Kcnh3, Slc25a38, Sack1h, Socs5, Rpia, Gpatch8, Apbb1, Gabra2, mmu-miR-135a-2-3p, Erf, Chrm3, Kcnc3, Socs2, Klc3, Pitx2, Ing2, Bricd5,
2810032G03Rik, Usf2, Tnf, Zfp609, Fam221b, Gmeb2, Hic1, Orc4, mmu-miR-3080-5p, Or1x2, Pacsin2, Maff, Rap1a, Homer3, Ube2z, Chst8, Kcnq4, Mrpl28, Wapl, Ube2g1, Igf2os, Cbx2, Cxxc5, Tnfsf12, Cic,
Trf, Mir1945, Pgp, Gspt1, Jmjd7, Gfi1, Gm15941, Mrpl48, Nav2, Lrrc42, Ankrd60, Rhbdf2, Hpcal1, Aspdh, Cmas, Ubash3b, Hnrnpdl, Nt5e, Macir, Krcc1, Camta1, Actl6b, Cyb561d1, Scai, Foxd2os,
Nr3c1, Ch25h, Arhgap23, Unc13a, Brd2, Hoxa3, Rnf123, Pitx1, Zfp597, mmu-miR-208a-5p, St3gal2, Mturn, Tfeb, Ankhd1, Scamp2, mmu-miR-483-3p, Kis2, H2-DMa, mmu-miR-135a-5p, Dusp9, Zmym5, Ccn1, Usp34, mmu-miR-7a-5p, Hoxa2,
Cbx5, Kat6b, Ptms, Wnt11, Mrpl34, Acap3, Npr3, Gsk3a, Shox2, Hspa1a, Brpf3, A330033J07Rik, Tnrc18, Ldlrad3, D17H6S53E, Shroom2, mmu-miR-19b-3p, Usf3, Fchsd2, Sesn1, Fosb, Cacna1h, Nfyc, Carnmt1, Chmp2b,
Rexo2, mmu-miR-301a-3p, Crtc2, Msi1, Cyhr1, 2610316D01Rik, Dctn2, Pcbp3, Mapk8ip1, Bcor, Mis12, Slc6a8, Bcl7c, Gcc1, Mir106a, Rarg, Ppfia3, Dchs1, Usp43, Agpat1, Kcnh5, Msx2, Flicr, Pafah1b1, Matr3,
Camk2b, Tm9sf3, Micu3, mmu-miR-18b-5p, Rhcg, Prkci, Agap1, Usp1, Drap1, Mir3100, Atosb, Nefh, Kcnk4, Ccnl1, Akirin2, mmu-miR-301b-5p, Fam20b, Gria2, Rtn4rl1, Smarca1, Usp31, mmu-miR-7a-1-3p, Lman2l, Nrgn, Lmntd2,
mmu-miR-3100-5p, Kat7, Nr4a3, Ctsl, mmu-miR-330-5p, Mir20b, H1f6, Zfat, Adcy8, Btbd19, Hyal2, Galk1, Ism1, Ints6, Zfp804a, Kcna1, Spred1, Yrdc, Lbhd2, Lsm2, Ptov1, Dscam, Tra2b, Arpp21, Lyrm9,
mmu-miR-20b-3p, Icam1, Pura, Foxp2, Appbp2os, Ppp2r2a, Fzd7, Otud5, Arid3b, 2610035F20Rik, Scnn1a, Sgsm2, Adss, BC096441, Atxn2l, Cbfa2t2, Alpl, mmu-miR-106a-5p, Tradd, mmu-miR-6418-3p, mmu-miR-92a-2-5p, Plxnb2, Hsph1, Srsf4, A330041J22Rik,
Map3k2, Adprs, Pax1dt, Phactr1, Sez6l2, Dnajb5, Mrpl53, Cltc, Grin1, Dand5, Rtkn, Eri3, Chrm1, Chrm4, Frmpd1, Pdzd7, Gh, Crip2, Sptssb, Rc3h2, Heca, Timm22, Kdm2a, Spred3, Adra1d,
Ubtf, Mettl25b, Rsf1, Ccl5, Ralyl, Garem1, Glrx3, Nab1, Rbbp6, Kremen2, Csnk1e, Csnk1g1, Srf, Slc22a17, Mir3960, mmu-miR-130b-5p, Myo1c, Prkar1b, Kdm4b, Nphp1, Aplp2, Kcnb1, Slc37a1, Errfi1, Pin1,
Arl4c, Fam131b, Atp6v1f, Twist1, Ube2m, Trp53i11, Dynll2, Ezh1, Xk, Mir18b, Pcsk2, Prr3, Rbbp7, Ank, Snx11, Setx, Pex13, Clptm1, Ttc3, Runx1, Gm20063, Pithd1, mmu-miR-330-3p, 1700092C10Rik, Lcmt1,
Ppp4r2, R3hdm4, Snx5, Dido1, Pou3f2, Pdpk1, Mier1, Ncbp1, Snord17, Hgh1, Gm16551, Kat2a, Twist2, Kcnn2, mmu-miR-483-5p, Impdh1, Tpbgl, 2810403D21Rik, Ptchd1, Agap2, Nol4l, Usp11, Uchl3, Mir330, Hspb9,
Tmem121b, mmu-miR-3080-3p, Ino80, Mir363, Kansl1, Sox2, Snora70, Hs6st1, Nat9, Hnrnpa0, Ptbp3, Cntrob, Sptbn4, Usp35, Coxfa4l2, Coro1c, Isl2, Map3k4, Mmp24, Lrp8, Mnt, Iws1, F3, Pth1r, Gm12669,
Mchr1, Taf11, Hnrnpu, Plekhg2, Hmox1, 1600014C23Rik, Drd1, Rnf19a, Sp2, Pou3f3, Rnf115, Ccdc112, Git1, Tmem134, Cyp39a1, mmu-miR-6418-5p, Dock3, Zfp423, Pik3r1, Ergic3, Tax1bp3, Tlcd4, Cdkn2c, Rfx4, Gpsm3,
Hnrnpab, mmu-miR-6537-3p, Specc1, Slc4a4, Creb3l1, Ache, Mdga2, Gad1, Mir6244, Psd, Eif5a, Cbfa2t3, Ddah1
